microRNA set: AGUUUGU
Species: Mus musculus
Database: miEAA, miRBase Seed family mature

microRNAs (1):
- mmu-miR-3112-3p
